Organism: Homo sapiens
Source: Enrichr library lncHUB lncRNA Co-Expression
Set type: genes whose expression correlates most with the named gene across public RNA-seq samples
Resource: https://amp.pharm.mssm.edu/lnchub/

Genes (100):
NFAT5, PRSS48, SPDYE2B, BDP1, SPDYE1, GPR18, SPDYE2, NUFIP2, PROX2, RBM26, ZNF808, C11orf65, SPDYE6, ZNF207, SPDYE9, SPDYE16, TAS2R43, SPDYE5, VPS13C, RBM12B, USF3, TAS2R50, ZNF782, C6orf163, N4BP2L2,
PUS7L, CD200R1L, BTBD18, TSSK4, ZNF460, UBN2, POU2F1, INO80D, BRWD1, RBM15, LCOR, ZNF852, TAS2R3, NHLRC2, KMT2C, PHIP, MYSM1, SMG1, POU5F2, GDAP2, HELB, TAS2R30, ANKRD61, ANKRD36, OCLM,
GCNT7, BIRC6, ARL13A, DGKH, TAS2R4, INTS6, RC3H1, EBLN2, AGO2, TAS2R31, GPATCH2L, AGO3, HELZ, PHC3, USP45, ZNF891, HYCC2, ANKAR, SHPRH, ATAD5, VPS13A, ZNF292, ZNF326, ADAT2, TYW5,
ZNF81, TAS2R20, GPR52, XPO4, ZNF800, NKTR, ANKRD36B, ZNF451, RIF1, FRYL, ARL17A, ARID1B, SLC60A2, TNRC6B, TAS2R46, ZNF141, ZNF717, BRCA2, TMPPE, TAS2R19, ZNF518A, FSIP2, ATAD2B, SREK1, TAS2R13

Gene list: CARNMT1-AS1
